Organism: Mus musculus
Source: MouseCyc, ConsensusPathDB

Genes (8):
Bhmt2, Bhmt, Sdsl, Shmt1, Shmt2, Sds, Dmgdh, Pipox

Pathway: glycine betaine degradation
